SREBF1 (sterol regulatory element binding transcription factor 1)
Homo sapiens, ChEA3 tissue library, brain

Content: genes co-expressed with the factor in samples of this tissue

Co-expressed genes (300):
PLXNB3, SEMA3B, CARNS1, CERCAM, SUN2, HAPLN2, TSC22D4, CTSD, MYRF, BIN1, MAG, DPP7, BOK, RTKN, CNP, TMEM235, TTYH2, FA2H, TMEM259, VWA1, LHPP, CMTM5, MOG, GPRC5B, COL9A2,
ABCA2, SOX10, CDC42EP1, CD81, PRR18, PREX1, LMTK1, PAQR6, TMEM63A, RALGDS, DBNDD2, CSRP1, CDK18, PLXNB1, EFHD1, GUK1, GSN, ARRDC2, PLEKHB1, HIP1R, GPIHBP1, PNPLA2, TMEM278, CLCN7, FBRSL1,
QDPR, ABHD17A, PTGDS, PPP1R14A, SIRT2, GJC2, SNRNP70, MAL, RNH1, STUB1, RAB11B, NPDC1, RNASE1, RNF220, SPPL2B, GPC1, TTYH1, TF, IGSF8, SH3GLB2, HHATL, ATP6V0C, SLC5A11, HSPA2, RTL8C,
PARP10, APLP1, KLK6, PADI2, PHLDB1, TNS2, TMEM129, TMEM184B, PNPLA6, RGCC, GIPC1, CCDC85B, TMEM151A, NDRG1, CERS2, BCAR1, ARHGAP23, CLDN11, KIF1C, APOE, EML3, PFKL, SCRIB, INF2, U82695.9,
FSCN1, BTBD2, DAAM2, MAP6D1, SEPTIN4, FASN, MT-ND1, PAQR4, ADAM15, LZTS2, CNTN2, LAMP1, COL16A1, TP53INP2, SLC6A8, RHOT2, MICALL2, SDF4, EPHX1, CRYAB, KIAA0930, PC, CYP27A1, BSG, SBF1,
CIC, RABAC1, AGT, ACAP3, TMEM94, TBC1D17, ANAPC2, OAZ1, SHISA4, DVL1, TRIM47, DGCR2, GDF1, NUCB1, APOD, CIRBP, WBP2, SOX8, HLA-C, OPLAH, ELOVL1, BRAT1, FLOT1, VPS51, LGI3,
TPRN, ZCCHC24, HAGHL, HGS, MYO15B, ATXN2L, OLIG1, CFL1, ARHGDIA, MXD4, CENPB, PLEKHH1, LLGL1, EMC10, IDUA, DYSF, GPR37, LCNL1, EEIG1, MID1IP1, NHERF2, ZNF358, ABHD12, PRKCSH, GRINA,
USF2, INTS1, GJB1, DNAJB2, SNORC, NACAD, PCBP4, EHD1, TMEM160, LONP1, FBXW5, RAMP1, NKX6-2, MLC1, ACADVL, MIB2, GPR37L1, ITPK1, MBP, VPS4A, HLA-E, IPO13, SLC31A2, CAPN3, CHADL,
CASKIN2, LRRC4B, FBXO2, PIGQ, ROGDI, TNK2, CTSF, APLNR, TMC6, RASD1, ZDHHC8, NRBP2, PCBP1, GTPBP6, LSS, PTDSS2, EPN1, GNA11, TMUB1, GAS2L1, H1-10, B4GALNT4, RABL6, RHOB, RP11-295K3.1,
DNM2, NUMA1, ADAP1, ITGB4, MAP2K2, TBC1D9B, IL17RC, SSBP4, FADS2, RHPN1, TSPAN15, SF1, ZBTB7B, NDST1, COPE, VSIR, CLUH, SSH3, GPAA1, GNB2, GNAI2, ATP6V0E2, HDAC11, ATP5F1D, BAHCC1,
SCAF1, ARFGAP1, HSPB8, PDIA2, HEPACAM, STK11, SAMD4B, LRP3, LRRC14, RAI1, HR, CDC37, PEBP1, CST3, SPNS2, MAF1, CLDN5, PPDPF, TNFRSF14, ARAP1, TELO2, LIME1, OGFR, AIF1L, ACTR1B,
ZFTRAF1, MAP4, PLXNB2, PER1, SGTA, ATP6AP1, S1PR5, CYTH1, NOTCH1, NOP53, ARHGEF37, CLPTM1, ITM2C, NOXA1, ATP13A1, CDC34, CNDP1, HOMER3, SH2B1, IZUMO4, SRRM2, SLC38A10, HTRA1, TNFSF12, CDC42EP4
